Leucine rich repeat kinase family (LRRK)
Homo sapiens, HGNC gene groups

References: PMID:16966681.

Identifier: HGNC group 3674
Parent terms: subgroup of TKL kinase families

Members (2):
- LRRK2 (leucine rich repeat kinase 2)
- LRRK1 (leucine rich repeat kinase 1)
